Disease: delayed sleep phase syndrome
Species: Homo sapiens
Database: Rat Genome Database disease ontology annotations
Description: A sleep disorder characterized by an extreme evening preference, sleep-onset insomnia, and difficulty in awakening at the desired time.
Identifier: DOID:0111141
Synonyms: DSPD
Parent terms: is a advanced sleep phase syndrome
Evidence codes: IAGP association of genotype and phenotype

Genes annotated directly (1):
- CRY1 (cryptochrome circadian regulator 1): IAGP from ClinVar PMID:25741868; IAGP from ClinVar PMID:32538895 | susceptibility, IAGP from OMIM
